TNF-related weak inducer of apoptosis (TWEAK)
Therapeutic Target Database, clinical trial target

Gene: TNFSF12
Synonyms: Tumor necrosis factor ligand superfamily member 12; TWEAK; DR3LG; APO3L; APO3 ligand
Class: Cytokine: tumor necrosis factor
Function: Binds to FN14 and possibly also to TNRFSF12/APO3. Weak inducer of apoptosis in some cell types. Mediates NF-kappa-B activation. Promotes angiogenesis and the proliferation of endothelial cells. Also involved in induction of inflammatory cytokines. Promotes IL8 secretion.

Drugs by highest clinical status
Phase 2: BIIB 023 (modulator)
Phase 1: RO-5458640 (modulator)
